regulation of meiotic cell cycle process involved in oocyte maturation
Macaca mulatta, Gene Ontology annotations

Any process that modulates the frequency, rate or extent of meiotic cell cycle process involved in oocyte maturation.

Identifier: GO:1903538
Parent terms: is a regulation of cell cycle process; is a regulation of reproductive process
Regulates: regulates meiotic cell cycle process involved in oocyte maturation
Aspect: biological process
Evidence codes: IEA electronic annotation

Genes annotated directly (1):
- YTHDF2 (YTH N6-methyladenosine RNA binding protein F2): involved in, IEA
